microRNA set: cytoplasmic translation (GO:0002181)
Species: Homo sapiens
Database: miEAA, GO Annotations indirect mature

microRNAs (1101):
hsa-let-7a-2-3p hsa-let-7a-3p hsa-let-7a-5p hsa-let-7b-3p hsa-let-7b-5p hsa-let-7c-3p hsa-let-7c-5p hsa-let-7d-5p hsa-let-7e-5p hsa-let-7f-1-3p hsa-let-7f-2-3p hsa-let-7f-5p hsa-let-7g-3p hsa-let-7g-5p hsa-let-7i-5p hsa-miR-1-3p hsa-miR-100-5p hsa-miR-103a-2-5p hsa-miR-103a-3p hsa-miR-106a-3p hsa-miR-106a-5p hsa-miR-106b-3p hsa-miR-106b-5p hsa-miR-107 hsa-miR-10a-5p
hsa-miR-10b-3p hsa-miR-10b-5p hsa-miR-1180-3p hsa-miR-1185-1-3p hsa-miR-1185-2-3p hsa-miR-1200 hsa-miR-1206 hsa-miR-1207-5p hsa-miR-122-3p hsa-miR-122-5p hsa-miR-1224-3p hsa-miR-1224-5p hsa-miR-1225-3p hsa-miR-1226-3p hsa-miR-1226-5p hsa-miR-1227-3p hsa-miR-1227-5p hsa-miR-1228-3p hsa-miR-1229-3p hsa-miR-122b-5p hsa-miR-1233-3p hsa-miR-1233-5p hsa-miR-1234-3p hsa-miR-1237-3p hsa-miR-1237-5p
hsa-miR-124-3p hsa-miR-1245b-3p hsa-miR-1245b-5p hsa-miR-1247-5p hsa-miR-1248 hsa-miR-1250-5p hsa-miR-1251-3p hsa-miR-1256 hsa-miR-1257 hsa-miR-125a-3p hsa-miR-125a-5p hsa-miR-125b-2-3p hsa-miR-125b-5p hsa-miR-1260a hsa-miR-1260b hsa-miR-1262 hsa-miR-1266-5p hsa-miR-1268a hsa-miR-1268b hsa-miR-127-5p hsa-miR-1271-5p hsa-miR-1273h-5p hsa-miR-1277-5p hsa-miR-1278 hsa-miR-128-3p
hsa-miR-1283 hsa-miR-1285-3p hsa-miR-1285-5p hsa-miR-129-5p hsa-miR-1295b-3p hsa-miR-1296-5p hsa-miR-1297 hsa-miR-1301-3p hsa-miR-1301-5p hsa-miR-1303 hsa-miR-1304-3p hsa-miR-1306-5p hsa-miR-1307-3p hsa-miR-130a-3p hsa-miR-130b-3p hsa-miR-130b-5p hsa-miR-132-3p hsa-miR-1324 hsa-miR-134-3p hsa-miR-137-3p hsa-miR-138-2-3p hsa-miR-139-5p hsa-miR-140-3p hsa-miR-141-3p hsa-miR-141-5p
hsa-miR-142-3p hsa-miR-143-3p hsa-miR-143-5p hsa-miR-145-3p hsa-miR-1468-5p hsa-miR-148a-3p hsa-miR-148a-5p hsa-miR-149-3p hsa-miR-149-5p hsa-miR-150-3p hsa-miR-150-5p hsa-miR-153-3p hsa-miR-153-5p hsa-miR-154-5p hsa-miR-155-5p hsa-miR-15a-3p hsa-miR-15a-5p hsa-miR-15b-5p hsa-miR-16-2-3p hsa-miR-16-5p hsa-miR-17-3p hsa-miR-17-5p hsa-miR-181a-5p hsa-miR-181b-5p hsa-miR-181c-5p
hsa-miR-181d-5p hsa-miR-182-3p hsa-miR-182-5p hsa-miR-1827 hsa-miR-183-5p hsa-miR-185-5p hsa-miR-186-3p hsa-miR-186-5p hsa-miR-188-3p hsa-miR-18a-3p hsa-miR-18a-5p hsa-miR-1908-3p hsa-miR-1908-5p hsa-miR-1909-3p hsa-miR-190a-3p hsa-miR-191-5p hsa-miR-1910-3p hsa-miR-1914-5p hsa-miR-1915-3p hsa-miR-1915-5p hsa-miR-193a-3p hsa-miR-193a-5p hsa-miR-193b-3p hsa-miR-193b-5p hsa-miR-195-3p
hsa-miR-195-5p hsa-miR-196a-3p hsa-miR-196a-5p hsa-miR-196b-3p hsa-miR-196b-5p hsa-miR-197-3p hsa-miR-1972 hsa-miR-1976 hsa-miR-198 hsa-miR-19a-5p hsa-miR-19b-1-5p hsa-miR-19b-2-5p hsa-miR-200a-3p hsa-miR-202-3p hsa-miR-203b-3p hsa-miR-204-5p hsa-miR-205-3p hsa-miR-2052 hsa-miR-208a-5p hsa-miR-208b-5p hsa-miR-20a-3p hsa-miR-20a-5p hsa-miR-20b-3p hsa-miR-20b-5p hsa-miR-21-5p
hsa-miR-210-3p hsa-miR-210-5p hsa-miR-211-3p hsa-miR-2114-3p hsa-miR-2114-5p hsa-miR-2116-3p hsa-miR-2116-5p hsa-miR-212-5p hsa-miR-214-5p hsa-miR-216a-3p hsa-miR-216a-5p hsa-miR-216b-3p hsa-miR-218-1-3p hsa-miR-218-2-3p hsa-miR-218-5p hsa-miR-219a-1-3p hsa-miR-219b-5p hsa-miR-22-3p hsa-miR-22-5p hsa-miR-221-3p hsa-miR-221-5p hsa-miR-222-3p hsa-miR-224-5p hsa-miR-2276-3p hsa-miR-2278
hsa-miR-2355-5p hsa-miR-23a-3p hsa-miR-23b-3p hsa-miR-24-3p hsa-miR-2467-3p hsa-miR-25-3p hsa-miR-25-5p hsa-miR-2681-3p hsa-miR-2681-5p hsa-miR-2682-5p hsa-miR-26a-5p hsa-miR-26b-5p hsa-miR-27a-3p hsa-miR-27a-5p hsa-miR-27b-3p hsa-miR-296-3p hsa-miR-297 hsa-miR-29a-3p hsa-miR-29b-2-5p hsa-miR-29b-3p hsa-miR-29c-3p hsa-miR-300 hsa-miR-301a-3p hsa-miR-301b-3p hsa-miR-302a-3p
hsa-miR-302a-5p hsa-miR-302b-3p hsa-miR-302c-3p hsa-miR-302d-3p hsa-miR-302e hsa-miR-3064-3p hsa-miR-3065-3p hsa-miR-3065-5p hsa-miR-3074-3p hsa-miR-30a-3p hsa-miR-30a-5p hsa-miR-30b-3p hsa-miR-30b-5p hsa-miR-30c-1-3p hsa-miR-30c-2-3p hsa-miR-30c-5p hsa-miR-30d-5p hsa-miR-30e-3p hsa-miR-30e-5p hsa-miR-31-5p hsa-miR-3116 hsa-miR-3117-3p hsa-miR-3119 hsa-miR-3122 hsa-miR-3123
hsa-miR-3125 hsa-miR-3126-5p hsa-miR-3127-5p hsa-miR-3128 hsa-miR-3135b hsa-miR-3138 hsa-miR-3142 hsa-miR-3150b-3p hsa-miR-3152-3p hsa-miR-3156-3p hsa-miR-3156-5p hsa-miR-3157-5p hsa-miR-3158-5p hsa-miR-3159 hsa-miR-3160-3p hsa-miR-3163 hsa-miR-3166 hsa-miR-3167 hsa-miR-3168 hsa-miR-3169 hsa-miR-3170 hsa-miR-3173-3p hsa-miR-3174 hsa-miR-3176 hsa-miR-3178
hsa-miR-3180 hsa-miR-3180-3p hsa-miR-3180-5p hsa-miR-3182 hsa-miR-3187-3p hsa-miR-3187-5p hsa-miR-3188 hsa-miR-3190-5p hsa-miR-3192-5p hsa-miR-3194-3p hsa-miR-3196 hsa-miR-32-5p hsa-miR-3200-3p hsa-miR-3200-5p hsa-miR-3202 hsa-miR-320a-3p hsa-miR-320b hsa-miR-323a-5p hsa-miR-323b-5p hsa-miR-324-3p hsa-miR-324-5p hsa-miR-325 hsa-miR-328-3p hsa-miR-328-5p hsa-miR-329-5p
hsa-miR-330-3p hsa-miR-330-5p hsa-miR-331-3p hsa-miR-335-3p hsa-miR-335-5p hsa-miR-338-3p hsa-miR-338-5p hsa-miR-339-3p hsa-miR-339-5p hsa-miR-33a-3p hsa-miR-33a-5p hsa-miR-340-3p hsa-miR-340-5p hsa-miR-342-3p hsa-miR-346 hsa-miR-34a-5p hsa-miR-34b-3p hsa-miR-34b-5p hsa-miR-3529-5p hsa-miR-3605-3p hsa-miR-3609 hsa-miR-361-3p hsa-miR-361-5p hsa-miR-3612 hsa-miR-3613-3p
hsa-miR-3614-5p hsa-miR-3615 hsa-miR-3616-3p hsa-miR-3618 hsa-miR-3622a-3p hsa-miR-3622b-3p hsa-miR-3622b-5p hsa-miR-363-3p hsa-miR-3649 hsa-miR-3650 hsa-miR-3652 hsa-miR-3660 hsa-miR-3663-3p hsa-miR-3663-5p hsa-miR-3664-3p hsa-miR-3665 hsa-miR-3666 hsa-miR-3667-5p hsa-miR-3668 hsa-miR-367-3p hsa-miR-367-5p hsa-miR-3672 hsa-miR-3674 hsa-miR-3675-3p hsa-miR-3677-5p
hsa-miR-3678-5p hsa-miR-3680-3p hsa-miR-3681-3p hsa-miR-3686 hsa-miR-3689a-3p hsa-miR-3689b-3p hsa-miR-3689c hsa-miR-3689d hsa-miR-369-3p hsa-miR-3691-3p hsa-miR-3692-3p hsa-miR-371a-5p hsa-miR-371b-5p hsa-miR-372-3p hsa-miR-372-5p hsa-miR-373-3p hsa-miR-373-5p hsa-miR-374a-3p hsa-miR-374a-5p hsa-miR-374b-5p hsa-miR-374c-5p hsa-miR-377-5p hsa-miR-378a-3p hsa-miR-378a-5p hsa-miR-378c
hsa-miR-379-5p hsa-miR-381-3p hsa-miR-382-3p hsa-miR-382-5p hsa-miR-383-3p hsa-miR-383-5p hsa-miR-384 hsa-miR-3910 hsa-miR-3912-3p hsa-miR-3913-5p hsa-miR-3915 hsa-miR-3916 hsa-miR-3919 hsa-miR-3924 hsa-miR-3925-3p hsa-miR-3926 hsa-miR-3927-3p hsa-miR-3928-3p hsa-miR-3934-5p hsa-miR-3936 hsa-miR-3940-3p hsa-miR-3943 hsa-miR-3945 hsa-miR-3960 hsa-miR-3973
hsa-miR-409-3p hsa-miR-409-5p hsa-miR-410-5p hsa-miR-411-5p hsa-miR-412-3p hsa-miR-421 hsa-miR-422a hsa-miR-423-3p hsa-miR-423-5p hsa-miR-424-5p hsa-miR-425-5p hsa-miR-4252 hsa-miR-4253 hsa-miR-4257 hsa-miR-4260 hsa-miR-4262 hsa-miR-4264 hsa-miR-4268 hsa-miR-4270 hsa-miR-4272 hsa-miR-4274 hsa-miR-4279 hsa-miR-4282 hsa-miR-4284 hsa-miR-4285
hsa-miR-4286 hsa-miR-4290 hsa-miR-4293 hsa-miR-4295 hsa-miR-4300 hsa-miR-4301 hsa-miR-4305 hsa-miR-4312 hsa-miR-4316 hsa-miR-4317 hsa-miR-4318 hsa-miR-4324 hsa-miR-4325 hsa-miR-4328 hsa-miR-4329 hsa-miR-433-3p hsa-miR-4330 hsa-miR-4421 hsa-miR-4423-5p hsa-miR-4428 hsa-miR-4430 hsa-miR-4433a-3p hsa-miR-4433a-5p hsa-miR-4433b-5p hsa-miR-4435
hsa-miR-4436b-3p hsa-miR-4436b-5p hsa-miR-4438 hsa-miR-4441 hsa-miR-4443 hsa-miR-4444 hsa-miR-4448 hsa-miR-4451 hsa-miR-4454 hsa-miR-4455 hsa-miR-4457 hsa-miR-4458 hsa-miR-4464 hsa-miR-4465 hsa-miR-4466 hsa-miR-4468 hsa-miR-4473 hsa-miR-4474-5p hsa-miR-4476 hsa-miR-4477a hsa-miR-4477b hsa-miR-4479 hsa-miR-4482-3p hsa-miR-4484 hsa-miR-4485-5p
hsa-miR-4486 hsa-miR-4487 hsa-miR-4488 hsa-miR-4490 hsa-miR-4493 hsa-miR-4494 hsa-miR-449c-5p hsa-miR-4500 hsa-miR-4501 hsa-miR-4504 hsa-miR-4505 hsa-miR-4506 hsa-miR-450a-1-3p hsa-miR-450a-2-3p hsa-miR-450b-5p hsa-miR-4510 hsa-miR-4518 hsa-miR-451b hsa-miR-452-5p hsa-miR-4520-2-3p hsa-miR-4520-3p hsa-miR-4524a-3p hsa-miR-4524b-3p hsa-miR-4525 hsa-miR-4526
hsa-miR-4528 hsa-miR-4529-5p hsa-miR-4533 hsa-miR-4537 hsa-miR-454-3p hsa-miR-455-3p hsa-miR-455-5p hsa-miR-4632-5p hsa-miR-4635 hsa-miR-4638-5p hsa-miR-4642 hsa-miR-4645-3p hsa-miR-4646-3p hsa-miR-4648 hsa-miR-4649-3p hsa-miR-4649-5p hsa-miR-4650-3p hsa-miR-4650-5p hsa-miR-4653-3p hsa-miR-4654 hsa-miR-4659a-5p hsa-miR-4659b-5p hsa-miR-4661-3p hsa-miR-4662a-5p hsa-miR-4666a-3p
hsa-miR-4666a-5p hsa-miR-4668-3p hsa-miR-4668-5p hsa-miR-4670-3p hsa-miR-4676-3p hsa-miR-4676-5p hsa-miR-4677-3p hsa-miR-4677-5p hsa-miR-4679 hsa-miR-4680-5p hsa-miR-4682 hsa-miR-4684-5p hsa-miR-4685-5p hsa-miR-4687-3p hsa-miR-4689 hsa-miR-4691-3p hsa-miR-4693-5p hsa-miR-4694-5p hsa-miR-4695-3p hsa-miR-4695-5p hsa-miR-4696 hsa-miR-4697-5p hsa-miR-4698 hsa-miR-4701-3p hsa-miR-4701-5p
hsa-miR-4704-3p hsa-miR-4705 hsa-miR-4708-3p hsa-miR-4708-5p hsa-miR-4710 hsa-miR-4711-3p hsa-miR-4711-5p hsa-miR-4714-3p hsa-miR-4716-3p hsa-miR-4716-5p hsa-miR-4717-5p hsa-miR-4719 hsa-miR-4720-5p hsa-miR-4721 hsa-miR-4722-3p hsa-miR-4722-5p hsa-miR-4726-3p hsa-miR-4727-5p hsa-miR-4728-5p hsa-miR-4729 hsa-miR-4730 hsa-miR-4731-5p hsa-miR-4736 hsa-miR-4740-5p hsa-miR-4742-3p
hsa-miR-4742-5p hsa-miR-4743-5p hsa-miR-4746-3p hsa-miR-4747-5p hsa-miR-4748 hsa-miR-4749-3p hsa-miR-4751 hsa-miR-4753-3p hsa-miR-4755-3p hsa-miR-4756-3p hsa-miR-4757-5p hsa-miR-4759 hsa-miR-4761-5p hsa-miR-4763-3p hsa-miR-4763-5p hsa-miR-4766-3p hsa-miR-4766-5p hsa-miR-4768-3p hsa-miR-4768-5p hsa-miR-4769-3p hsa-miR-4769-5p hsa-miR-4770 hsa-miR-4771 hsa-miR-4774-5p hsa-miR-4775
hsa-miR-4777-5p hsa-miR-4779 hsa-miR-4782-3p hsa-miR-4784 hsa-miR-4786-3p hsa-miR-4786-5p hsa-miR-4787-3p hsa-miR-4789-5p hsa-miR-4790-3p hsa-miR-4793-3p hsa-miR-4794 hsa-miR-4795-3p hsa-miR-4797-3p hsa-miR-4797-5p hsa-miR-4798-3p hsa-miR-4799-3p hsa-miR-4802-5p hsa-miR-483-3p hsa-miR-484 hsa-miR-485-3p hsa-miR-485-5p hsa-miR-486-3p hsa-miR-487a-3p hsa-miR-488-3p hsa-miR-490-3p
hsa-miR-493-3p hsa-miR-493-5p hsa-miR-494-3p hsa-miR-494-5p hsa-miR-495-5p hsa-miR-496 hsa-miR-497-3p hsa-miR-497-5p hsa-miR-498-5p hsa-miR-499b-5p hsa-miR-5002-5p hsa-miR-5003-3p hsa-miR-5004-5p hsa-miR-5008-3p hsa-miR-5009-3p hsa-miR-500a-5p hsa-miR-501-3p hsa-miR-501-5p hsa-miR-5010-3p hsa-miR-5010-5p hsa-miR-5011-5p hsa-miR-502-3p hsa-miR-502-5p hsa-miR-503-5p hsa-miR-504-3p
hsa-miR-504-5p hsa-miR-5047 hsa-miR-505-3p hsa-miR-505-5p hsa-miR-506-3p hsa-miR-506-5p hsa-miR-507 hsa-miR-508-5p hsa-miR-5087 hsa-miR-5088-3p hsa-miR-5089-5p hsa-miR-510-3p hsa-miR-511-5p hsa-miR-512-3p hsa-miR-513a-5p hsa-miR-513b-3p hsa-miR-513b-5p hsa-miR-513c-5p hsa-miR-514b-5p hsa-miR-515-5p hsa-miR-517-5p hsa-miR-5187-5p hsa-miR-5189-5p hsa-miR-518a-5p hsa-miR-518d-5p
hsa-miR-518e-5p hsa-miR-518f-5p hsa-miR-5196-5p hsa-miR-5197-5p hsa-miR-519a-3p hsa-miR-519a-5p hsa-miR-519b-3p hsa-miR-519b-5p hsa-miR-519c-3p hsa-miR-519c-5p hsa-miR-519d-3p hsa-miR-519d-5p hsa-miR-519e-5p hsa-miR-520a-3p hsa-miR-520a-5p hsa-miR-520b-3p hsa-miR-520c-3p hsa-miR-520c-5p hsa-miR-520d-3p hsa-miR-520d-5p hsa-miR-520e-3p hsa-miR-520f-3p hsa-miR-520g-3p hsa-miR-520h hsa-miR-522-5p
hsa-miR-523-5p hsa-miR-524-5p hsa-miR-525-5p hsa-miR-526a-5p hsa-miR-526b-3p hsa-miR-526b-5p hsa-miR-527 hsa-miR-539-5p hsa-miR-541-3p hsa-miR-542-3p hsa-miR-544a hsa-miR-544b hsa-miR-545-3p hsa-miR-548a-3p hsa-miR-548ae-3p hsa-miR-548ah-3p hsa-miR-548ah-5p hsa-miR-548aj-3p hsa-miR-548am-3p hsa-miR-548an hsa-miR-548aq-3p hsa-miR-548ar-3p hsa-miR-548at-5p hsa-miR-548av-3p hsa-miR-548aw
hsa-miR-548az-3p hsa-miR-548c-3p hsa-miR-548e-3p hsa-miR-548f-3p hsa-miR-548g-3p hsa-miR-548j-3p hsa-miR-548l hsa-miR-548m hsa-miR-548p hsa-miR-548s hsa-miR-548x-3p hsa-miR-552-3p hsa-miR-556-3p hsa-miR-556-5p hsa-miR-557 hsa-miR-5571-3p hsa-miR-5571-5p hsa-miR-5572 hsa-miR-558 hsa-miR-5580-3p hsa-miR-5581-3p hsa-miR-5582-3p hsa-miR-5582-5p hsa-miR-5586-3p hsa-miR-5588-3p
hsa-miR-5588-5p hsa-miR-5589-5p hsa-miR-5591-5p hsa-miR-562 hsa-miR-567 hsa-miR-5680 hsa-miR-5681a hsa-miR-5690 hsa-miR-5691 hsa-miR-5692a hsa-miR-5693 hsa-miR-5695 hsa-miR-5696 hsa-miR-5697 hsa-miR-5698 hsa-miR-5699-3p hsa-miR-5702 hsa-miR-5704 hsa-miR-575 hsa-miR-576-5p hsa-miR-578 hsa-miR-5787 hsa-miR-580-3p hsa-miR-584-5p hsa-miR-585-3p
hsa-miR-588 hsa-miR-589-3p hsa-miR-590-3p hsa-miR-592 hsa-miR-593-3p hsa-miR-596 hsa-miR-605-3p hsa-miR-605-5p hsa-miR-6071 hsa-miR-6074 hsa-miR-6077 hsa-miR-6081 hsa-miR-6086 hsa-miR-6088 hsa-miR-609 hsa-miR-6090 hsa-miR-612 hsa-miR-6126 hsa-miR-6127 hsa-miR-6129 hsa-miR-6130 hsa-miR-6131 hsa-miR-6133 hsa-miR-6134 hsa-miR-615-3p
hsa-miR-616-5p hsa-miR-619-5p hsa-miR-622 hsa-miR-624-5p hsa-miR-627-5p hsa-miR-629-3p hsa-miR-634 hsa-miR-636 hsa-miR-637 hsa-miR-640 hsa-miR-642a-3p hsa-miR-642b-3p hsa-miR-643 hsa-miR-644a hsa-miR-648 hsa-miR-6499-3p hsa-miR-6499-5p hsa-miR-650 hsa-miR-6500-3p hsa-miR-6501-3p hsa-miR-6501-5p hsa-miR-6502-3p hsa-miR-6502-5p hsa-miR-6504-3p hsa-miR-6506-5p
hsa-miR-6508-5p hsa-miR-6509-3p hsa-miR-651-3p hsa-miR-6511a-5p hsa-miR-6511b-5p hsa-miR-6512-3p hsa-miR-6513-5p hsa-miR-6514-3p hsa-miR-6515-3p hsa-miR-6516-5p hsa-miR-652-3p hsa-miR-653-5p hsa-miR-654-5p hsa-miR-655-3p hsa-miR-657 hsa-miR-658 hsa-miR-659-3p hsa-miR-659-5p hsa-miR-661 hsa-miR-663a hsa-miR-663b hsa-miR-664a-5p hsa-miR-665 hsa-miR-671-5p hsa-miR-6715a-3p
hsa-miR-6716-5p hsa-miR-6717-5p hsa-miR-6719-3p hsa-miR-6720-3p hsa-miR-6720-5p hsa-miR-6721-5p hsa-miR-6722-3p hsa-miR-6722-5p hsa-miR-6726-5p hsa-miR-6727-3p hsa-miR-6729-3p hsa-miR-6729-5p hsa-miR-6730-3p hsa-miR-6730-5p hsa-miR-6731-5p hsa-miR-6732-3p hsa-miR-6735-5p hsa-miR-6736-3p hsa-miR-6736-5p hsa-miR-6737-3p hsa-miR-6738-3p hsa-miR-6740-3p hsa-miR-6741-3p hsa-miR-6741-5p hsa-miR-6743-3p
hsa-miR-6744-3p hsa-miR-6747-3p hsa-miR-675-5p hsa-miR-6752-3p hsa-miR-6754-3p hsa-miR-6754-5p hsa-miR-6755-3p hsa-miR-6757-5p hsa-miR-6758-5p hsa-miR-676-3p hsa-miR-6760-3p hsa-miR-6760-5p hsa-miR-6763-3p hsa-miR-6764-3p hsa-miR-6764-5p hsa-miR-6765-3p hsa-miR-6768-3p hsa-miR-6769a-3p hsa-miR-6769a-5p hsa-miR-6769b-5p hsa-miR-6771-3p hsa-miR-6772-3p hsa-miR-6772-5p hsa-miR-6776-3p hsa-miR-6776-5p
hsa-miR-6778-3p hsa-miR-6778-5p hsa-miR-6779-5p hsa-miR-6780a-3p hsa-miR-6780a-5p hsa-miR-6782-5p hsa-miR-6784-5p hsa-miR-6785-5p hsa-miR-6787-3p hsa-miR-6787-5p hsa-miR-6789-3p hsa-miR-6790-3p hsa-miR-6791-3p hsa-miR-6794-5p hsa-miR-6796-3p hsa-miR-6798-5p hsa-miR-6799-5p hsa-miR-6800-3p hsa-miR-6801-3p hsa-miR-6804-5p hsa-miR-6805-3p hsa-miR-6806-5p hsa-miR-6807-5p hsa-miR-6808-5p hsa-miR-6809-3p
hsa-miR-6809-5p hsa-miR-6810-3p hsa-miR-6811-3p hsa-miR-6811-5p hsa-miR-6813-3p hsa-miR-6816-5p hsa-miR-6817-3p hsa-miR-6817-5p hsa-miR-6818-3p hsa-miR-6818-5p hsa-miR-6819-3p hsa-miR-6821-3p hsa-miR-6821-5p hsa-miR-6822-3p hsa-miR-6823-3p hsa-miR-6823-5p hsa-miR-6824-3p hsa-miR-6827-3p hsa-miR-6827-5p hsa-miR-6828-3p hsa-miR-6828-5p hsa-miR-6829-3p hsa-miR-6830-3p hsa-miR-6830-5p hsa-miR-6831-5p
hsa-miR-6833-3p hsa-miR-6834-5p hsa-miR-6836-3p hsa-miR-6837-3p hsa-miR-6837-5p hsa-miR-6838-5p hsa-miR-6840-3p hsa-miR-6844 hsa-miR-6845-3p hsa-miR-6846-5p hsa-miR-6847-3p hsa-miR-6847-5p hsa-miR-6848-5p hsa-miR-6849-3p hsa-miR-6851-3p hsa-miR-6851-5p hsa-miR-6852-5p hsa-miR-6853-3p hsa-miR-6855-5p hsa-miR-6856-3p hsa-miR-6856-5p hsa-miR-6857-3p hsa-miR-6858-3p hsa-miR-6858-5p hsa-miR-6859-5p
hsa-miR-6860 hsa-miR-6862-5p hsa-miR-6864-3p hsa-miR-6865-3p hsa-miR-6868-5p hsa-miR-6871-5p hsa-miR-6872-3p hsa-miR-6873-3p hsa-miR-6875-3p hsa-miR-6875-5p hsa-miR-6876-5p hsa-miR-6877-3p hsa-miR-6878-3p hsa-miR-6879-5p hsa-miR-6880-5p hsa-miR-6881-3p hsa-miR-6882-3p hsa-miR-6882-5p hsa-miR-6883-5p hsa-miR-6884-5p hsa-miR-6885-3p hsa-miR-6885-5p hsa-miR-6886-3p hsa-miR-6888-5p hsa-miR-6889-3p
hsa-miR-6890-3p hsa-miR-6891-5p hsa-miR-6892-3p hsa-miR-6893-5p hsa-miR-6894-3p hsa-miR-6894-5p hsa-miR-6895-3p hsa-miR-7-5p hsa-miR-7106-5p hsa-miR-7107-5p hsa-miR-7108-5p hsa-miR-7110-3p hsa-miR-7111-3p hsa-miR-7112-3p hsa-miR-7113-5p hsa-miR-7150 hsa-miR-7151-3p hsa-miR-7154-3p hsa-miR-7155-5p hsa-miR-7156-3p hsa-miR-7157-3p hsa-miR-7158-3p hsa-miR-7159-3p hsa-miR-7159-5p hsa-miR-7160-5p
hsa-miR-744-3p hsa-miR-744-5p hsa-miR-7515 hsa-miR-758-5p hsa-miR-760 hsa-miR-764 hsa-miR-765 hsa-miR-766-3p hsa-miR-766-5p hsa-miR-767-3p hsa-miR-767-5p hsa-miR-769-3p hsa-miR-769-5p hsa-miR-7703 hsa-miR-7843-3p hsa-miR-7843-5p hsa-miR-7844-5p hsa-miR-7847-3p hsa-miR-7851-3p hsa-miR-7852-3p hsa-miR-7854-3p hsa-miR-7855-5p hsa-miR-7856-5p hsa-miR-7974 hsa-miR-7975
hsa-miR-7977 hsa-miR-8055 hsa-miR-8057 hsa-miR-8060 hsa-miR-8064 hsa-miR-8067 hsa-miR-8068 hsa-miR-8069 hsa-miR-8070 hsa-miR-8071 hsa-miR-8072 hsa-miR-8073 hsa-miR-8076 hsa-miR-8081 hsa-miR-8083 hsa-miR-8085 hsa-miR-8485 hsa-miR-873-3p hsa-miR-874-5p hsa-miR-876-3p hsa-miR-876-5p hsa-miR-877-3p hsa-miR-877-5p hsa-miR-887-5p hsa-miR-888-3p
hsa-miR-889-5p hsa-miR-892a hsa-miR-892b hsa-miR-892c-3p hsa-miR-892c-5p hsa-miR-920 hsa-miR-92a-1-5p hsa-miR-92a-2-5p hsa-miR-92a-3p hsa-miR-92b-3p hsa-miR-93-3p hsa-miR-93-5p hsa-miR-935 hsa-miR-937-5p hsa-miR-939-3p hsa-miR-940 hsa-miR-941 hsa-miR-942-3p hsa-miR-942-5p hsa-miR-9500 hsa-miR-96-5p hsa-miR-98-3p hsa-miR-98-5p hsa-miR-99a-5p hsa-miR-99b-3p
hsa-miR-99b-5p
